GO term: exon-exon junction complex
Species: Arabidopsis thaliana
Database: Gene Ontology annotations
Description: A multi-subunit complex deposited by the spliceosome upstream of messenger RNA exon-exon junctions. The exon-exon junction complex provides a binding platform for factors involved in mRNA export and nonsense-mediated mRNA decay.
Identifier: GO:0035145
Synonyms: EJC; exon junction complex
Parent terms: is a nuclear protein-containing complex
Child terms with annotated genes: exon-exon junction subcomplex mago-y14 (1)
Aspect: cellular component
Evidence codes: IBA biological aspect of ancestor; IDA direct assay; IEA electronic annotation; IPI physical interaction

Genes annotated directly (7):
- AT1G15280 (CASC3/Barentsz eIF4AIII binding protein): part of, IEA
- AT1G80000 (CASC3/Barentsz eIF4AIII binding protein): part of, IEA
- AT2G39260 (regulator of nonsense transcripts UPF2): part of, IBA
- EIF4A-III (eukaryotic initiation factor 4A-III): part of, IDA PMID:19435936
- MAGO (mago nashi family protein): part of, IPI with Y14 PMID:16953428; IEA
- PYM (partner of Y14-MAGO): part of, IBA
- Y14 (RNA-binding (RRM/RBD/RNP motifs) family protein): part of, IPI with MAGO PMID:16953428; IBA
